Organism: Homo sapiens
Source: ChEA3 tissue library, fibroblast
Content: genes co-expressed with the factor in samples of this tissue

Co-expressed genes (300):
ZNF891, NPFFR1, ALG14, RHD, FBXO48, LGI1, MPZL3, SFI1, CNR2, SLC16A10, MYH7B, OPRK1, ELAPOR1, NUGGC, RPS6KA5, C4orf36, GCM1, FUT2, RP11-10O17.1, TNIP3, CD3G, MEIOC, GPR157, GPLD1, ICA1L,
SLC25A48, SLC24A4, RP11-503N18.5, KB-1980E6.2, PPIL6, ZNF506, KCNMB1, AC083899.1, PGBD4, ZNF66, TIPE1, KLRD1, TLCD2, SLC26A4, HIF3A, CRX, LILRA5, ZNF320, ZNF578, SCLY, RND1, ADGRF1, SIX3, LAIR1, SPMIP5,
MS4A2, HLA-DQA1, GPR35, NIFKP4, SRGAP2B, RREB1, H2BC26, CDKL1, SUZ12P1, PPIE, GSTO2, MTHFD2P1, INO80C, TCEANC, PPIAL4G, ZNF333, TRIM72, DOCK8, MIR9-1HG, ASGR1, HNF1B, DNAL1, SLC25A16, FAR2P1, TRMT9B,
SHISA9, CELF4, NKAP, SLC15A1, ZSWIM1, PCDHB1, ZNF556, XKR4, ZNF268, DPP6, LMO3, RP1-34L19.1, CTD-2062F14.2, CCNDBP1, ZNF527, MSX1, PEAK3, SLC29A4, CYP3A5, CELF5, DAW1, FAM76A, C16orf54, ZNF285, CICP27,
ZNF284, ASRGL1, TAF8, KLHL33, ITGAX, POU2F3, RPS3AP46, C6orf132, AFMID, ZNF397, ABC7-42418200C9.1, MARVELD3, CFAP157, MAS1, FOXB1, EFCAB11, EMP2, RP11-350G24.2, STARD9, ZNF652, RP11-628J14.1, SERAC1, STK31, FKBP9P1, SH2D3A,
TMEM41A, FAM110D, ZNF688, RSRC1, ZNF383, ACSF3, MOBP, SLC36A2, CCR4, ZNF70, KIN, AC002429.5, ZNF835, PDZD7, GPATCH2, NEK5, MDM4, AMER3, HOOK2, NOVA1, PSPN, ZNF793, CACNA1D, ZDHHC15, SCUBE1,
CCDC170, IKZF3, PCDHA4, ZNF200, SLC5A5, ATP8A2, DNASE1, PSD4, ANKS4B, BCL10, TSPAN10, FAM221A, CRPPA, BORCS8, EXOSC6, ZNG1E, AP1S3, ANKS1B, ANKRD13D, RP11-111M22.2, PRKN, EFR3B, XPNPEP3, EMX2, RP11-307A17.2,
ZNF483, TTC39C, ELAVL3, REXO1L1P, TCF23, DAAM1, GDPGP1, HNRNPA1P54, CCNC, CA5A, PTAFR, ZNF674, U2AF1L4, PGM5P2, MGAT4C, ADRB1, RPLP0P2, KYNU, SULT1A1, RP11-551L14.4, MS4A10, SYT12, MOGAT3, BPNT1, SLC30A7,
CD226, ANKRD62, CHST6, PTGIR, RIPPLY3, CEP43, AC004386.4, PER2, GPALPP1, SCRG1, MIGA1, RNFT2, RND2, LLNLF-187D8.1, MON1B, ZYG11A, TRIM38, AC008686.1, PRRG4, AC074141.3, RP5-994D16.11, RP11-566K19.12, SAMD12, UNC80, BROX,
RBFOX3, SPATA17, FOXP2, USF1, LRRC37A, CCL16, HAUS5, CFAP69, PDE11A, ASPA, EFCAB12, HMGN1P14, RAD52, RPS6KA6, HINT3, MYLK3, ADNP, METTL16, LIPH, PCBD2, PTCHD1, ZNF414, ZNF26, FFAR2, RDH16,
EYS, GAN, TMPRSS11B, PCDHGB6, LTB4R, HEMK1, STRIP2, RP11-333E13.4, TRIM41, ZC3H11D, EMCN, TNRC6B, ZBTB20, FMR1, KCNB1, TNFRSF25, MPV17L, LYPD4, MRPS17P1, SENP2, ATP10B, MAPKBP1, SLC28A2, PAX6, ZNF8,
NOL9, ZBTB8B, SIAE, MORN3, GCNT3, PCDH17, DOK2, ACOT11, SPIB, ZNF557, HTN1, ZNF562, DR1, SIGLEC10, MIR1915HG, SCAND2P, MDGA2, CTD-2369P2.10, NCMAP, C2orf81, ZNF286B, PCDH9, KCNJ15, SULT1C2, MKRN9P

Transcription factor: ZBTB25 (zinc finger and BTB domain containing 25)
